adenine salvage
Xenopus laevis, Gene Ontology annotations

Any process that generates adenine, 6-aminopurine, from derivatives of it without de novo synthesis.

Identifier: GO:0006168
Synonyms: adenine salvage pathway
Parent terms: is a purine nucleobase salvage; is a adenine biosynthetic process
Aspect: biological process
Evidence codes: IEA electronic annotation

Genes annotated directly (1):
- aprt.L (adenine phosphoribosyltransferase L homeolog): acts upstream of or within, IEA
